# positive regulation of exit from mitosis

Organism: Candida parapsilosis CDC317
Source: Gene Ontology annotations
Aspect: biological process
Evidence codes: IEA electronic annotation

Any process that activates or increases the rate of progression from anaphase/telophase (high mitotic CDK activity) to G1 (low mitotic CDK activity).

Genes annotated directly (2):
- CDC28 (cyclin-dependent serine/threonine-protein kinase): acts upstream of or within, IEA
- CDC14 (phosphoprotein phosphatase): acts upstream of or within, IEA

Identifier: GO:0031536
Synonyms: up regulation of exit from mitosis; up-regulation of exit from mitosis; upregulation of exit from mitosis
Parent terms: is a regulation of exit from mitosis; is a positive regulation of mitotic cell cycle phase transition
Regulates: positively regulates exit from mitosis
